Organism: Macaca mulatta
Source: Gene Ontology annotations
Aspect: molecular function
Evidence codes: IBA biological aspect of ancestor; IEA electronic annotation

Genes annotated directly (1):
- DHCR7: enables, IBA; IEA

GO term: 7-dehydrocholesterol reductase activity
Catalysis of the reaction: cholesterol + NADP+ = 7-dehydrocholesterol + H+ + NADPH.
Identifier: GO:0047598
Parent terms: is a oxidoreductase activity, acting on the CH-CH group of donors, NAD or NADP as acceptor
